Organism: Canis lupus familiaris
Source: Gene Ontology annotations
Aspect: biological process
Evidence codes: IEA electronic annotation

Genes annotated directly (1):
- CHRNA7 (cholinergic receptor nicotinic alpha 7 subunit): involved in, IEA

Further genes annotated to more specific terms (1):
- SHANK1 (SH3 and multiple ankyrin repeat domains 1)

GO term: sensory processing
Any neural process required for an organism to sense and interpret the dimensions of a sensory experience: modality, location, intensity and affect.
Identifier: GO:0050893
Parent terms: is a cognition; part of sensory perception
Child terms with annotated genes: determination of affect (1)
